bicuspid aortic valve disease
Mus musculus, Alliance of Genome Resources disease annotations

An aortic valve disease that is characterized by the presence of abnormal two-leaflet aortic valve in at least 2 first-degree relatives.

Identifier: DOID:0080332
Synonyms: BAV; bicuspid aortic valve; familial bicuspid aortic valve
Parent terms: is a aortic valve disease
Child terms with annotated genes: aortic valve disease 1 (3); aortic valve disease 2 (5); aortic valve disease 3 (1)
Evidence codes: IEA electronic annotation

Associated genes (2):
- Exoc5 (exocyst complex component 5): implicated via orthology, IEA based on exoc5 (Dre)
- Gata5 (GATA binding protein 5): implicated via orthology, IEA based on GATA5 (Hsa)

Further genes annotated to more specific terms (9):
- Mmp2 (matrix metallopeptidase 2)
- Enpp1 (ectonucleotide pyrophosphatase/phosphodiesterase 1)
- Notch1 (notch 1)
- Nkx2-5 (NK2 homeobox 5)
- Lmna (lamin A)
- Smad6 (SMAD family member 6)
- Il6 (interleukin 6)
- Robo4 (roundabout guidance receptor 4)
- Fto (FTO alpha-ketoglutarate dependent dioxygenase)
